# GAPO syndrome

Organism: Homo sapiens
Source: Alliance of Genome Resources disease annotations
Evidence codes: IAGP association of genotype and phenotype

A syndrome characterized by growth retardation, alopecia, pseudoanodontia and ocular manifestations that has material basis in homozygous or compound heterozygous mutation in the ANTXR1 gene on chromosome 2p13.3.

Associated genes (1):
- ANTXR1 (ANTXR cell adhesion molecule 1): implicated, IAGP PMID:23602711; IAGP

Identifier: DOID:0112249
Synonyms: GAPOS; growth delay-alopecia-pseudoanodontia-optic atrophy syndrome; Growth Retardation, Alopecia, Pseudoanodontia and Optic Atrophy; Odontotrichomelic Syndrome; tetramelic deficiencies, ectodermal dysplasia, deformed ears, and other abnormalities
Parent terms: is a autosomal recessive disease; is a anodontia; is a syndrome; is a Hereditary Optic Atrophies; is a Growth Disorders; is a alopecia
